peptide chain release factor N(5)-glutamine methyltransferase activity
Saccharomyces cerevisiae S288C, Gene Ontology annotations

Catalysis of the reaction: L-glutaminyl-[peptide chain release factor] + S-adenosyl-L-methionine = N(5)-methyl-L-glutaminyl-[peptide chain release factor] + S-adenosyl-L-homocysteine + H+.

Identifier: GO:0102559
Parent terms: is a protein-glutamine N-methyltransferase activity
Aspect: molecular function
Evidence codes: EXP inferred from experiment; IEA electronic annotation

Genes annotated directly (2):
- MTQ1 (S-adenosylmethionine-dependent methyltransferase): enables, EXP PMID:16321977; IEA
- MTQ2 (S-adenosylmethionine-dependent methyltransferase): enables, EXP PMID:15509572; IEA
